RXRA (retinoid X receptor alpha)
Homo sapiens, ChEA3 tissue library, adipose

Content: genes co-expressed with the factor in samples of this tissue

Co-expressed genes (300):
LRP5, PACS2, LIPE, PALM, INF2, ASPNAT, TNK2, PNPLA2, RNPEPL1, TBC1D9B, MUM1, MYO1C, DAB2IP, KIF26A, ARHGEF40, KIF1C, ZBTB7B, MAP3K11, TRARG1, AKT2, PTPRF, GRAMD4, MYH14, SUN2, SLC12A7,
TBC1D17, STK40, RAPGEF1, EGLN2, AGPAT2, BCAM, ECE1, TNS2, ABCD1, SCARF1, CTIF, BOK, TMC6, NPEPL1, ABCA3, DOCK6, KANK3, NHERF2, TINAGL1, ENGASE, TRIM8, JAG2, NATD1, TOM1L2, SLC2A4RG,
MAP3K6, NPR1, SOD3, RASIP1, RAB11B, TOLLIP, SPSB3, LZTR1, REPIN1, INTS15, MGLL, ZNF358, SYVN1, ABCA2, EXOC3, KANK2, EML3, SH2B1, FCGRT, EFNB1, PNPLA7, AVPR2, LRP3, PNMA8B, TUBGCP6,
LTBP4, ARRDC1, TMEM259, CNTFR, MAN2C1, LZTS2, DGAT1, COQ8A, CRTC1, POLR2E, WNT11, BRF1, AC255361.1, LYL1, FHIP2B, GRK2, ADD1, TBCD, COL18A1, RALGDS, TLE2, DGKZ, PC, SSH3, ITGA7,
GET4, NUCB1, PARP10, TPPP, INPP5E, ZMIZ2, PLEKHG5, TAOK2, CEBPA, SH2D3C, BAG6, VWA1, GIMAP1-GIMAP5, SNX15, EPHB4, USF2, AGPAT3, GSDMD, SPNS2, NOXA1, GDPD5, PLXND1, ZBTB46, TRIM47, WFS1,
VEGFB, SETD1A, PLIN4, ACBD4, GIGYF1, PHF2, IGSF8, SH3GLB2, MLXIPL, ZDHHC8, CTBP1, CDKN1C, ADRA2A, STRN4, ABHD17A, TMEM132C, TSPAN9, DNAJB2, C2CD4C, H1-10, UCKL1, TMEM204, C1QTNF1, SYNGR2, ARL8A,
CLDN5, GTPBP6, PLVAP, USP19, SIN3B, EXD3, ITPK1, EHD2, TYK2, PIM3, LENG8, BAHCC1, JUP, TAF1C, CHERP, FBXW4, ZFTRAF1, IQSEC1, TLE1, MED22, PKN3, TFE3, PLIN5, PTP4A3, CNOT12,
TNFRSF14, TRIP10, EGFL7, ARHGAP45, ANAPC2, LFNG, TSC2, GLI4, MXD4, CASKIN2, ZCCHC24, CFD, GRINA, ADCY5, HDAC6, SIGIRR, KIFC2, CYGB, FOXP4, PRKACA, ARHGEF1, CROCC, ABTB1, SCRN2, TJP2,
ITPKB, TFEB, DDAH2, ESYT1, MED15, MYO15B, LAMA5, EXOC3L1, MLLT6, IGHMBP2, SKI, CLEC3B, GAK, NISCH, FLOT2, PLA2G6, TSPAN4, MTA1, WRAP73, DUS1L, SLC38A10, CDC42EP4, COQ8B, TESK1, NPDC1,
MCAM, LIMS2, FRS3, NOTCH1, MMP15, TMCO4, MOB2, HSPA12B, TBKBP1, BTBD2, SNRNP70, HIP1R, FGFR1, ATG4B, GAS2L1, IRX6, REXO1, SSBP3, TLE5, ZNF768, MAP3K10, SF3A2, INO80E, ULK1, OGDH,
UPF1, ADM5, PBXIP1, INPP5K, CEP170B, ZC3H7B, PHLDB1, PER1, PIEZO1, CRIP2, ADGRL1, RHOT2, PNKP, EPHX1, HDAC10, KLHL22, HECTD3, MMP28, UNC93B1, HOOK2, FLYWCH1, CHRD, CTDSP1, TNFSF12, PIGQ,
PKN1, FLII, PRR14, PLIN1, LAMB3, RANBP3, HDAC5, SOX18, SLC27A1, RGS11, CLCN7, NBEAL2, TP53I13, TCF7L1, AKAP17A, MAF1, CSNK1D, SNN, KIFC3, TSPAN15, RNF208, RP11-2C24.9, AOC3, ATOH8, C16orf86
